Organism: Homo sapiens
Source: GenCC gene-disease validity submissions

Genes (1):
- SLC2A10 (solute carrier family 2 member 10): definitive (autosomal recessive, Ambry Genetics); definitive (autosomal recessive, ClinGen) PMID:17935213 PMID:18818946; strong (autosomal recessive, Genomics England PanelApp); strong (autosomal recessive, Labcorp Genetics (formerly Invitae)) PMID:17935213 PMID:22488877; 3 more

Disease: arterial tortuosity syndrome
Identifier: MONDO:0008818
